# Usher syndrome type 3B

Organism: Xenopus tropicalis
Source: Alliance of Genome Resources disease annotations
Evidence codes: IEA electronic annotation

An Usher syndrome type 3 that has material basis in homozygous mutation in the HARS gene on chromosome 5q31.

Associated genes (2):
- hars1 (histidyl-tRNA synthetase 1): implicated via orthology, IEA based on HARS1 (Hsa), HTS1 (Sce)
- hars2 (histidyl-tRNA synthetase 2): implicated via orthology, IEA based on HARS1 (Hsa), HTS1 (Sce)

Identifier: DOID:0110842
Synonyms: USH3B; Usher Syndrome, Type IIIB
Parent terms: is a Usher syndrome type 3
